YAP1
Homo sapiens, Enrichr library Transcription Factor PPIs

Set type: proteins that physically interact with the named protein or belong to its complex

Genes (115):
- ABL1 (ABL proto-oncogene 1, non-receptor tyrosine kinase)
- AHCYL1 (adenosylhomocysteinase like 1)
- AKT1 (AKT serine/threonine kinase 1)
- AMOT (angiomotin)
- AMOTL2 (angiomotin like 2)
- ARFIP1 (ARF interacting protein 1)
- BTRC (beta-transducin repeat containing E3 ubiquitin protein ligase)
- CAP1 (cyclase associated actin cytoskeleton regulatory protein 1)
- CDH1 (cadherin 1)
- CDH3 (cadherin 3)
- CFTR (CF transmembrane conductance regulator)
- CSNK1D (casein kinase 1 delta)
- CTNNA1 (catenin alpha 1)
- CTNNA2 (catenin alpha 2)
- CTNNB1 (catenin beta 1)
- CTNND1 (catenin delta 1)
- DENND3 (DENN domain containing 3)
- DSN1 (DSN1 component of MIS12 kinetochore complex)
- EAF1 (ELL associated factor 1)
- EGFR (epidermal growth factor receptor)
- ELAVL1 (ELAV like RNA binding protein 1)
- EP300 (EP300 lysine acetyltransferase)
- ERBB4 (erb-b2 receptor tyrosine kinase 4)
- FBXW11 (F-box and WD repeat domain containing 11)
- HNRNPU (heterogeneous nuclear ribonucleoprotein U)
- IGBP1 (immunoglobulin binding protein 1)
- IQGAP1 (IQ motif containing GTPase activating protein 1)
- ITCH (itchy E3 ubiquitin protein ligase)
- KIF5A (kinesin family member 5A)
- KLF5 (KLF transcription factor 5)
- LATS1 (large tumor suppressor kinase 1)
- LATS2 (large tumor suppressor kinase 2)
- LEO1 (LEO1 component of Paf1/RNA polymerase II complex)
- MED1 (mediator complex subunit 1)
- MED11 (mediator complex subunit 11)
- MED4 (mediator complex subunit 4)
- MED6 (mediator complex subunit 6)
- MED7 (mediator complex subunit 7)
- MED8 (mediator complex subunit 8)
- MKS1 (MKS transition zone complex subunit 1)
- MPDZ (multiple PDZ domain crumbs cell polarity complex component)
- MUS81 (MUS81 structure-specific endonuclease subunit)
- NAB2 (NGFI-A binding protein 2)
- NFE2 (nuclear factor, erythroid 2)
- NHERF1 (NHERF family PDZ scaffold protein 1)
- NHERF2 (NHERF family PDZ scaffold protein 2)
- NPR1 (natriuretic peptide receptor 1)
- NUBP2 (NUBP iron-sulfur cluster assembly factor 2, cytosolic)
- PAPOLA (poly(A) polymerase alpha)
- PGS1 (phosphatidylglycerophosphate synthase 1)
- PIN1 (peptidylprolyl cis/trans isomerase, NIMA-interacting 1)
- PML (PML nuclear body scaffold)
- POLR2A (RNA polymerase II subunit A)
- PRDX1 (peroxiredoxin 1)
- PRKACA (protein kinase cAMP-activated catalytic subunit alpha)
- PRMT3 (protein arginine methyltransferase 3)
- PTPN14 (protein tyrosine phosphatase non-receptor type 14)
- RAD18 (RAD18 E3 ubiquitin protein ligase)
- RAD50 (RAD50 double strand break repair protein)
- RAD51 (RAD51 recombinase)
- RAD52 (RAD52 DNA repair protein)
- RNY1 (RNA, Ro60-associated Y1)
- RTF1 (RTF1 homolog, Paf1/RNA polymerase II complex component)
- RUNX1 (RUNX family transcription factor 1)
- RUNX2 (RUNX family transcription factor 2)
- RUNX3 (RUNX family transcription factor 3)
- SEC63 (SEC63 protein translocation regulator)
- SMAD1 (SMAD family member 1)
- SMAD3 (SMAD family member 3)
- SMAD5 (SMAD family member 5)
- SMAD6 (SMAD family member 6)
- SMAD7 (SMAD family member 7)
- SRSF2 (serine and arginine rich splicing factor 2)
- STAT1 (signal transducer and activator of transcription 1)
- STK3 (serine/threonine kinase 3)
- SUB1 (SUB1 regulator of transcription)
- SULT1A1 (sulfotransferase family 1A member 1)
- SUMO1 (small ubiquitin like modifier 1)
- TAF5 (TATA-box binding protein associated factor 5)
- TAF6 (TATA-box binding protein associated factor 6)
- TEAD1 (TEA domain transcription factor 1)
- TEAD2 (TEA domain transcription factor 2)
- TEAD3 (TEA domain transcription factor 3)
- TEAD4 (TEA domain transcription factor 4)
- THUMPD1 (THUMP domain 1 NAT10 acetyltransferase adaptor)
- TOM1 (target of myb1 membrane trafficking protein)
- TP53BP2 (tumor protein p53 binding protein 2)
- TP63 (tumor protein p63)
- TP73 (tumor protein p73)
- TPK1 (thiamin pyrophosphokinase 1)
- TSNAX (translin associated factor X)
- TTC9C (tetratricopeptide repeat domain 9C)
- TTI1 (TELO2 interacting protein 1)
- UBA2 (ubiquitin like modifier activating enzyme 2)
- UBC (ubiquitin C)
- UBE2C (ubiquitin conjugating enzyme E2 C)
- UBE2D1 (ubiquitin conjugating enzyme E2 D1)
- UBE2L3 (ubiquitin conjugating enzyme E2 L3)
- UBQLN2 (ubiquilin 2)
- UBXN7 (UBX domain protein 7)
- UCHL3 (ubiquitin C-terminal hydrolase L3)
- UFM1 (ubiquitin fold modifier 1)
- UNK (unk zinc finger)
- USP9X (ubiquitin specific peptidase 9 X-linked)
- VPS25 (vacuolar protein sorting 25 homolog)
- VPS4B (vacuolar protein sorting 4 homolog B)
- WBP1 (WW domain binding protein 1)
- WBP2 (WW domain binding protein 2)
- WWTR1 (WW domain containing transcription regulator 1)
- YES1 (YES proto-oncogene 1, Src family tyrosine kinase)
- YWHAG (tyrosine 3-monooxygenase/tryptophan 5-monooxygenase activation protein gamma)
- YWHAQ (tyrosine 3-monooxygenase/tryptophan 5-monooxygenase activation protein theta)
- YWHAZ (tyrosine 3-monooxygenase/tryptophan 5-monooxygenase activation protein zeta)
- ZFYVE19 (zinc finger FYVE-type containing 19)
- ZPR1 (ZPR1 zinc finger)
